Organism: Rattus norvegicus
Source: Rat Genome Database disease ontology annotations
Evidence codes: ISO sequence orthology

Genes annotated directly (1):
- Fshr (follicle stimulating hormone receptor): ISO from OMIM; ISO from ClinVar PMID:10022448

Disease: ovarian dysgenesis 1
A 46 XX gonadal dysgenesis that has material basis in homozygous or compound heterozygous mutation in the gene encoding follicle-stimulating hormone receptor on chromosome 2p16.
Identifier: DOID:0080493
Synonyms: hypergonadotropic ovarian failure; ODG1; ovarian dysgenesis, hypergonadotropic, autosomal recessive; ovarian dysgenesis, hypergonadotropic, with normal karyotype; ovarian dysgenesis I
Parent terms: is a autosomal recessive disease; is a 46 XX gonadal dysgenesis
